# Antibody-secreting cell, Undefined

Organism: Homo sapiens
Source: CellMarker 2.0
Tissue: Undefined
Condition: normal

Marker genes (2):
- SDC1 (syndecan 1): reported as CD138; experiment (PMID 32778653)
- SELL (selectin L): reported as CD62L; experiment (PMID 32778653)

Cell Ontology: CL:0000946
Papers: Antibody-secreting cell destiny emerges during the initial stages of B-cell activation. Nature communications 2020 (PMID 32778653)
